# endoribonuclease activity, producing 5'-phosphomonoesters

Organism: Homo sapiens
Source: Harmonizome dataset GO Molecular Function Annotations 2015
Set type: molecular function

Catalysis of the hydrolysis of ester linkages within ribonucleic acids by creating internal breaks to yield 5'-phosphomonoesters. (Gene Ontology, GO_0016891)

Genes (23):
- RNASEH2A (ribonuclease H2 subunit A)
- DGCR8 (DGCR8 microprocessor complex subunit)
- RNASEH2B (ribonuclease H2 subunit B)
- POP7 (POP7 ribonuclease P/MRP subunit)
- ENDOV (endonuclease V)
- EXO1 (exonuclease 1)
- RPP30 (ribonuclease P/MRP subunit p30)
- POP5 (POP5 ribonuclease P/MRP subunit)
- DICER1 (dicer 1, ribonuclease III)
- APEX1 (apurinic/apyrimidinic endodeoxyribonuclease 1)
- RPP21 (ribonuclease P subunit p21)
- POP4 (POP4 ribonuclease P/MRP subunit)
- DBR1 (debranching RNA lariats 1)
- AGO2 (argonaute RISC catalytic component 2)
- ELAC1 (elaC ribonuclease Z 1)
- DROSHA (drosha ribonuclease III)
- RNASEH1 (ribonuclease H1)
- RPP38 (ribonuclease P/MRP subunit p38)
- MRPL44 (mitochondrial ribosomal protein L44)
- FEN1 (flap structure-specific endonuclease 1)
- RPP40 (ribonuclease P/MRP subunit p40)
- POP1 (POP1 ribonuclease P/MRP subunit)
- RPP25 (ribonuclease P/MRP subunit p25)

Link: http://amigo.geneontology.org/amigo/term/GO:0016891
